TMX3
Homo sapiens, miEAA, NPInter mature

microRNAs (47):
hsa-miR-106a-3p, hsa-miR-106b-3p, hsa-miR-1262, hsa-miR-129-2-3p, hsa-miR-17-3p, hsa-miR-181a-3p, hsa-miR-181b-5p, hsa-miR-181c-3p, hsa-miR-181d-5p, hsa-miR-186-3p, hsa-miR-20a-3p, hsa-miR-20b-3p, hsa-miR-219a-1-3p, hsa-miR-30c-2-3p, hsa-miR-3148, hsa-miR-3163, hsa-miR-335-3p, hsa-miR-33b-3p, hsa-miR-340-3p, hsa-miR-382-5p, hsa-miR-4262, hsa-miR-4276, hsa-miR-4310, hsa-miR-449c-3p, hsa-miR-497-3p,
hsa-miR-499a-3p, hsa-miR-515-3p, hsa-miR-518c-3p, hsa-miR-519d-3p, hsa-miR-519e-3p, hsa-miR-526b-3p, hsa-miR-542-3p, hsa-miR-548b-3p, hsa-miR-548c-3p, hsa-miR-548d-3p, hsa-miR-548g-3p, hsa-miR-548u, hsa-miR-550a-5p, hsa-miR-5590-3p, hsa-miR-561-3p, hsa-miR-576-3p, hsa-miR-590-3p, hsa-miR-592, hsa-miR-877-3p, hsa-miR-892a, hsa-miR-93-3p, hsa-miR-944
